Organism: Homo sapiens
Source: ChEA3 tissue library, cervix
Content: genes co-expressed with the factor in samples of this tissue

Co-expressed genes (300):
ZNF333, PDE11A, ICA1L, GPLD1, PPIL6, MIR9-1HG, PPARA, KB-1980E6.2, SLC26A4, TBR1, LLNLF-187D8.1, SPATA4, AC083899.1, ARHGAP44, SLC25A48, ZNF66, GPR35, NIFKP4, CACNA1A, RP1-34L19.1, LRRC37A, EMCN, RPS2P45, PPIAL4G, DOK2,
AC008686.1, SERAC1, DCLRE1C, CD3G, IL1RAPL1, ELAVL3, RPS3AP46, RP11-325O24.5, ADRB1, DPP6, ZNF286B, GCM1, AC074141.3, ENPP1, OPRK1, RHD, ABC7-42418200C9.1, LRRC4C, UBTFL11, CELF5, CDKL1, AC091493.1, MS4A10, ANKS4B, CACNA1D,
ZSWIM1, GPM6B, AFMID, CTD-2062F14.2, SLC60A2P1, ADAMTS18, TCEANC, MYO3B, PAX5, RIPPLY3, GRIA4, AMER3, LRRC19, FAM234B, FAM76A, RND2, FAM110D, FAM124A, LYPD4, RP11-154D6.2, ITGAD, NOVA1, HMGN1P14, RP11-350G24.2, RP5-994D16.11,
HTATSF1P1, CACNA1E, SLC15A1, BTBD7P1, KCNMB4, SYCP3, USF1, RPSAP6, RP4-569D19.5, PSG2, FOXJ1, SHROOM1, RP11-638L3.4, DNAJB5P1, CT45A9, RP11-362F19.2, MYADML, RP11-788M5.3, HABP2, ZNF683, DAW1, OR2A2, RNF5P1, CT45A8, KRT18P36,
AC005086.2, BCLAF1P2, CNR2, ATP5MC2P4, TRIM67, HMGN1P16, USP27X, FKBP9P1, RP1-203P18.1, GNG3, CCNDBP1, RND1, RP5-928E24.4, PDILT, GAPDHP68, SFI1, SIX3, CBX3P9, RAB12, GNPTAB, SRGAP2B, AC002310.17, RP11-1021N1.1, FBXL17, GDF5,
ADAM5, GLRA1, RP11-820K3.2, SCUBE1, ZNF284, LMO3, HMGB3P24, POU2F3, PAK5, ZNF385D, CTD-2165H16.3, U2AF1L4, IRX2, TRIM72, MOGAT3, PIGX, KLHDC1, BAG4, F8A2, GBP1P1, KLK2, CTD-3105H18.18, RP11-475E11.9, ZBTB20, BROX,
SHOX, MED15P9, RBFOX3, EMX2, GLDN, GNRHR2P1, RP11-451G4.2, CNDP1, HNF1B, SCRG1, KCNT1, ANKRD13D, MTX1LP, ALG14, FGF8, CPEB1, ITPRIPL1, ASGR1, IL12RB1, CTC1, CDH7, DAPL1, CEBPZOS, RPL7AP66, ZNF578,
PPM1N, ZNF688, ZC2HC1C, CTD-2521M24.13, MIXL1, GDPGP1, ZNF792, MIGA1, RP11-628J14.1, AGBL2, PCNX2, NEUROD1, CELF4, TIPE1, FOXB1, STK31, ASPRV1, TPI1P1, MSX1, RP11-483G21.3, AC004386.4, MS4A4E, AICDA, C9orf78, ZNF514,
ATP8A2, RP11-345J4.3, CALHM1, RP11-266L9.1, SLC4A1, CT55, FILIP1, METTL16, AC000367.1, SPMIP5, SHANK1, AC013470.6, KLHL30, RP11-24B13.2, TSPOAP1, CD180, LIN52, ZNF570, PRR15L, KLK7, SLC29A4, FOXP2, SARDH, AC006509.7, ARIH1,
LRRC74B, MMACHC, IPO8P1, PLCE1, C16orf54, SYCE1L, AP1M1, TPSB2, CNKSR2, ADCY9, PARD6B, SULT1A1, NKX3-1, TLCD2, ABC13-48559800H2.1, NOVA2, GFAP, KLHL34, EFR3B, IBA57, COMP, CFAP157, SLC36A3, ELAPOR1, VRK3,
KLLN, ICAM2, SLC25A42, RSPH10B2, MEMO1, FAM149A, RBM23, MAST3, RSRC1, BTN3A2, RP11-354K4.1, ANK3, SLC35G5, ZNF610, MORN3, NUDT4B, NUDT4P2, ZNF320, RP11-29H23.5, ZNF75A, GPATCH2, RP11-349N19.2, RAB2B, MDGA2, NEK5,
DPF3, ZBTB3, RP11-717K11.2, ANKS1B, SLC22A2, OR8B7P, KBTBD7, ZNF285, STAG2, CDC42SE1, ZNF280B, RAD54L2, HEPACAM, TRPM8, ERBB3, SLITRK1, CCNC, RP11-484L7.1, PCDH9, SUZ12P1, CRPPA, CCL26, ZSCAN4, GPR83, TTC39C

Transcription factor: ZNF483 (zinc finger protein 483)
